Curated Gene Ontology annotations of one organism
Evidence codes: ISS sequence or structural similarity

3-dehydroquinate synthase activity (molecular function, GO:0003856)
- aroB (3-dehydroquinate synthase): enables, ISS

cysteine-type deubiquitinase activity (molecular function, GO:0004843)
- cdu2 (Deubiquitinase and deneddylase Dub2): enables, ISS
- cdu1 (Deubiquitinase and deneddylase Dub1): enables, ISS

deNEDDylase activity (molecular function, GO:0019784)
- cdu2: enables, ISS
- cdu1: enables, ISS

protein deneddylation (biological process, GO:0000338)
- cdu2: involved in, ISS
- cdu1: involved in, ISS

protein deubiquitination (biological process, GO:0016579)
- cdu2: involved in, ISS
- cdu1: involved in, ISS

cytoplasm (cellular component, GO:0005737)
- aroB: located in, ISS

extracellular region (cellular component, GO:0005576)
- cdu2: located in, ISS
- cdu1: located in, ISS

periplasmic space (cellular component, GO:0042597)
- tolB (Protein TolB homolog): located in, ISS

Organism: Chlamydia trachomatis L2b/UCH-1/proctitis
